TENT5D (Homo sapiens): relations recorded in MSigDB transcription factor motif sets

TENT5D has its expression controlled by CEBPA; POU3F2; POU6F1; RFX1.